Organism: Mus musculus
Source: Mouse Genome Informatics, Mammalian Phenotype annotations of single-gene genotypes

Genes whose perturbation gives this phenotype (10):
- Dsg4 (desmoglein 4): Dsg4<lah-J>/Dsg4<lah-J> PMID:10839719
- Egfr (epidermal growth factor receptor): Egfr<Mhdadsk5>/Egfr<Mhdadsk5> PMID:12533510
- Hr (Hr, lysine demethylase and nuclear receptor corepressor): Hr<rhsl>/Hr<rhsl> PMID:15955095; Hr<USP>/Hr<USP> PMID:15665986; Hr<m1Btlr>/Hr<m1Btlr>; 3 more
- Krt90 (keratin 90): Krt90<whnl>/Krt90<whnl>
- L1cam (L1 cell adhesion molecule): L1cam<tm1Sor>/Y PMID:9427628
- Mhdaali4: Mhdaali4/Mhdaali4<+>
- Mhdadsk6: Mhdadsk6/Mhdadsk6<+> PMID:12533510
- Msx2 (msh homeobox 2): Msx2<tm1Rilm>/Msx2<tm1Rilm> PMID:21387539
- Tal (talipes): Tal/Tal<+>; Tal/Tal
- wam (whiskers amiss): wam/wam PMID:10754100

Phenotype: long toenails
increased length of the toenails
Identifier: MP:0000583
Synonyms: increased toenail length
Parent terms: is a abnormal hindlimb morphology; is a long nails
